Transcription factor: RUNX2 (RUNX family transcription factor 2)
Species: Homo sapiens
Database: ChEA3 tissue library, urinary
Content: genes co-expressed with the factor in samples of this tissue

Co-expressed genes (300):
LRRN4, FOXE1, STAG3, NPC1, PLCB4, IMPDH1P10, ZDHHC7, SLC43A3, HLA-H, HLA-K, ARHGAP40, TPCN1, IRX4, LOXL2, NFKBIZ, ISM1, SYTL3, SSC5D, TEX19, CNTNAP1, POFUT2, DOP1B, SLN, IFNAR2, SAMSN1,
PCSK9, HCG4B, UGCG, TGFB2, LONRF2P1, TMEM178B, ITGA3, CHRDL1, MAP3K7CL, L1CAM, SYCP2, SMC1B, ADRB2, IGFN1, AF165138.7, SHOX2, PTGER2, LRRC3, HMGN1P3, ICAM5, P4HA2, CH507-9B2.1, PRSS53, HKDC1, HSF2BP,
SLCO4A1, XKR7, PRDM15, RPS9P1, MICB, YBX2, SNX19P3, EPHB1, AMPD2, TNFSF9, TRAPPC10, BTN2A2, ITGB2, TEKT4, DIP2A, SPEG, IL10RB, KCNE2, UBASH3A, DSTNP1, TRPM2, ACTG1P4, GRIK1, RBMX2P1, TCP10L,
ICOSLG, CBR3, POLR2CP1, PCBP2P1, RBPMSLP, GAPDHP16, AP000295.9, KRTAP27-1, GAPDHP14, USP25, SOD1P3, TBX15, SYNJ1, IL23A, LLPHP2, SLC25A15P5, RPL12P9, RIMKLBP1, KRTAP13-6P, C10orf55, ADAMTS5, TIMM9P2, SRSF9P1, EXOSC3P1, WFDC10B,
CPD, METTL21AP1, TEKT4P2, DSCR8, WFDC3, RP11-382J24.2, DYRK1A, FDX1P2, DNMT3L, DENND3, DRC10, C21orf140, LCA5L, UMODL1, HMGN1P2, ATP5MFP1, RPL18AP2, ERLEC1P1, DSCAM, C2CD2, KCNH1, RPS26P4, SSR4P1, RNGTTP1, ITSN1,
CLDN14, SLC6A6, NCSTNP1, SLC16A3, RP11-305O4.2, SPATA20P1, CLEC19A, AF121897.4, USF1P1, LOC102723475, BTF3P12, MTCYBP21, QPCTL, ABCG1, MRPL51P2, CEP250, H2AZP1, CH507-42P11.8, SMIM11, ITGB3, RSPH1, H2AZP3, AC004022.8, TMPRSS3, IGSF5,
FBXW11P1, RP11-2H8.3, RPSAP64, MTCYBP16, ANKRD34C, OR1R1, PCBP3, RBCK1, KCNMA1, CD40, AMZ1, PSMD4P1, CTD-2192J16.22, RP11-63A23.2, CCT8P1, AP001506.1, AP000275.64, HEG1, BTF3P6, RPL3P1, RP11-100G15.7, AGRN, AP000275.65, RP11-718M20.5, PODNL1,
KRTAP26-1, SNRPGP4, RP11-454L9.2, TPRA1, DPRXP5, MMP24, KCNE1, AIRE, KRTAP22-2, VDAC2P1, AP000322.53, CH507-396I9.3, NDE1P2, SLC22A31, RHBDF2, EPCIP, EVA1C, CDCP1, SETD4, TCAM1P, RPS5P2, PPP1R2P2, BACH1, MRAP, KRTAP20-1,
HMGN1P36, C21orf91, KRTAP19-8, SNRPGP13, ZNF608, RPL23P2, RPS20P1, PLEKHG4, DNAJC28, AMIGO2, TMEM97P1, DUSP10, CH507-9B2.9, PFKFB4, SCARF1, KRTAP11-1, RP11-302I18.1, BRWD1, OSMR, RPL34P3, RBM11, RP11-432N13.2, RPL37P4, CH507-9B2.5, RWDD2B,
DONSON, AP001425.14, LAMP2, SLC6A6P1, MTND6P21, LTN1, TTC3P1, MYL6P1, PTGFRN, RIMKLBP2, RUNX1, FAM20C, SBK2, AP000563.2, THUMPD1P1, GSDME, KRTAP20-4, TPTE, SLC5A3, MTND5P1, KRTAP6-3, RNF6P1, FHDC1, SPSB1, ZNF299P,
ADARB1, KRTAP19-6, KRTAP6-1, TUBA3C, KRTAP25-1, PKNOX1, NCAM2, KRTAP20-3, MORC3, SLC25A15P4, SIRPA, LIF, SH3BGR, KIF21B, RP11-83M16.1, HIF1A, S100B, AL354822.1, JAM2, TUBAP1, RP11-438N5.2, FAM3B, RP11-340I6.6, YBEY, RPS5P3,
AC019181.3, GPR143, LRP12, UNC13A, C3, H2BC1, TCP10L2, KRTAP24-1, HLCS, PRM1, OLIG1, KRTAP7-1, AP000244.11, CHODL, CTSZ, OR3A2, KRTAP20-2, ARL4C, PVR, SLC15A4, MICAL2, KRTAP21-3, KCNS3, ICAM1, DSCAML1
